Ras guanine-nucleotide exchange factor, conserved site
Homo sapiens, Harmonizome dataset InterPro Predicted Protein Domain Annotations

Link: https://www.ebi.ac.uk/interpro/entry/IPR019804
Set type: protein domain
Association: protein-protein domain associations by sequence similarity to domain signatures
Measurement: association by computational motif search

Genes (14):
- RGL1 (ral guanine nucleotide dissociation stimulator like 1)
- RAPGEF1 (Rap guanine nucleotide exchange factor 1)
- RASGRF2 (Ras protein specific guanine nucleotide releasing factor 2)
- RGL2 (ral guanine nucleotide dissociation stimulator like 2)
- SOS1 (SOS Ras/Rac guanine nucleotide exchange factor 1)
- RAPGEF4 (Rap guanine nucleotide exchange factor 4)
- RASGEF1C (RasGEF domain family member 1C)
- RASGEF1B (RasGEF domain family member 1B)
- SOS2 (SOS Ras/Rho guanine nucleotide exchange factor 2)
- RALGDS (ral guanine nucleotide dissociation stimulator)
- RGL3 (ral guanine nucleotide dissociation stimulator like 3)
- RAPGEF5 (Rap guanine nucleotide exchange factor 5)
- RAPGEF3 (Rap guanine nucleotide exchange factor 3)
- RASGRF1 (Ras protein specific guanine nucleotide releasing factor 1)
